Organism: Gallus gallus
Source: Gene Ontology annotations
Aspect: biological process
Evidence codes: IEA electronic annotation

Genes annotated directly (1):
- PARP3 (poly(ADP-ribose) polymerase family member 3): involved in, IEA

Further genes annotated to more specific terms (1):
- BCL6 (BCL6 transcription repressor)

GO term: negative regulation of isotype switching
Any process that stops, prevents, or reduces the frequency, rate or extent of isotype switching.
Identifier: GO:0045829
Synonyms: down regulation of isotype switching; down-regulation of isotype switching; downregulation of isotype switching; negative regulation of class switch recombination; negative regulation of class switching; negative regulation of isotype switch recombination
Parent terms: is a negative regulation of immunoglobulin production; is a negative regulation of immunoglobulin mediated immune response; is a regulation of isotype switching; is a negative regulation of DNA recombination; is a negative regulation of B cell activation; is a negative regulation of developmental process
Regulates: negatively regulates isotype switching
Child terms with annotated genes: negative regulation of isotype switching to IgE isotypes (1)
